Organism: Danio rerio
Source: FishEnrichr library GO Biological Process 2018
Set type: genes annotated to a Gene Ontology biological process

Genes (10):
waslb, si:dkey-197j19, wipf1b, wasb, wasla, wipf3, wipf2a, wipf2b, wasa, wipf1a

Gene list: actin cortical patch assembly (GO:0000147)
